# RNA polymerase III general transcription initiation factor activity

Organism: Saccharomyces cerevisiae S288C
Source: Gene Ontology annotations
Aspect: molecular function
Evidence codes: IBA biological aspect of ancestor; IDA direct assay; IEA electronic annotation; IMP mutant phenotype; ISA sequence alignment; NAS non-traceable author statement

A general transcription initiation factor activity that contributes to transcription start site selection and transcription initiation of genes transcribed by RNA polymerase III. Factors required for RNA polymerase III transcription initiation include TFIIIA, TFIIIB and TFIIIC. RNA polymerase III transcribes genes encoding short RNAs, including tRNAs, 5S rRNA, U6 snRNA, the short ncRNA component of RNases P, the mitochondrial RNA processing (MRP) RNA, the signal recognition particle SRP RNA, and in higher eukaryotes a number of micro and other small RNAs, though there is some variability across species as to whether a given small noncoding RNA is transcribed by RNA polymerase II or RNA polymerase III.

Genes annotated directly (3):
- TFC6 (transcription factor TFIIIC subunit TFC6): enables, IBA; ISA PMID:10906331
- TFC7 (transcription factor TFIIIC subunit TFC7): contributes to, IDA PMID:9584160; IMP PMID:9584160
- BDP1 (transcription factor TFIIIB subunit BDP1): enables, IEA

Genes annotated directly: enables, IBA (4):
- TFC1 (transcription factor TFIIIC subunit TFC1)
- BRF1 (transcription factor TFIIIB subunit BRF1)
- TFC3 (transcription factor TFIIIC subunit TFC3)
- TFC4 (transcription factor TFIIIC subunit TFC4)

Complexes and other annotated entities (2):
- General transcription factor TFIIIB complex: enables, IDA PMID:1458536
- General transcription factor TFIIIC complex: enables, NAS PMID:9418847

Identifier: GO:0000995
Synonyms: RNA polymerase III general initiation factor activity
Parent terms: is a general transcription initiation factor activity
